Organism: Caenorhabditis elegans
Source: WormEnrichr library GO Biological Process AutoRIF Predicted zscore
Set type: genes predicted for the term from their co-expression with genes already linked to it

Genes (200):
act-2, ani-1, ari-1.4, athp-1, athp-2, bath-2, brf-1, C08F8.3, C16C8.12, C27D9.1, C28A5.1, C49F5.6, C50B6.3, C50E3.5, C50F2.2, cbd-1, ccep-97, cdc-25.1, cdk-1, cdt-2, ced-3, ced-9, chk-1, citk-2, cpb-3,
ctf-4, cyk-4, D1044.6, daf-18, deps-1, dgtr-1, dna-2, dnsn-1, drp-1, drsh-1, dsb-2, dscc-1, duo-3, dut-1, ect-2, efl-1, egc-2, egg-3, ergo-1, eri-1, F23D12.2, F26G1.1, F31F6.2, F33E11.3, F40F8.11,
F41G3.6, F46B6.5, F48A11.4, F52B5.2, F56C9.6, fem-3, fsn-1, gla-3, gld-3, glh-3, glp-1, gon-14, gon-4, gpd-1, gsox-1, H04D03.2, H31G24.3, hat-1, hcp-1, hcp-4, him-1, him-17, hira-1, hop-1, hpo-40,
hrde-1, hrpk-2, hsr-9, icp-1, ifet-1, ima-1, ima-2, ints-7, inx-22, isw-1, K09E3.7, K12D12.5, klc-1, klp-19, lex-1, lin-54, lotr-1, marc-3, mbtr-1, mcm-10, mcm-2, mcm-3, mcm-4, mcm-7, meg-1,
meg-2, meg-3, meg-4, memi-1, memi-2, mes-1, mes-4, mex-1, mex-5, mex-6, mig-5, mip-1, mip-2, mre-11, msh-6, mut-7, nasp-2, nefr-1, nemp-1, nmy-2, nos-1, npp-10, npp-14, npp-8, ntl-2.2,
oma-2, oops-1, orc-1, orc-4, pash-1, pgap-1, picc-1, pig-1, plk-1, pold-1, pole-1, pqn-59, puf-5, puf-6, puf-7, R09A8.2, R119.1, rad-51, rad-54.L, rcor-1, rga-3, rif-1.1, rmh-1, rnp-8, rnr-1,
rpb-3, rsa-2, samp-1, scc-1, sep-1, set-24, sin-3, smc-4, smc-6, smgl-2, snpc-1.2, snpc-4, spd-2, spn-4, sqv-5, srgp-1, sumv-1, sun-1, sup-17, T05F1.2, T07C4.3, T24D1.2, tbc-2, tbp-1, tcab-1,
tdpt-1, tim-1, trcs-2, ubr-5, ulp-2, unc-59, usip-1, W03C9.2, W06B4.1, wago-1, wdr-5.3, wee-1.3, xnd-1, Y119C1A.1, Y14H12B.2, Y24F12A.1, Y43E12A.3, ythc-2, zen-4, zif-1, ztf-20, ztf-8, zwl-1, zyg-12, zyg-9

Set: mitotic nuclear division (GO:0140014)
